Transcription factor: YY1 (YY1 transcription factor)
Species: Homo sapiens
Database: ChEA3 tissue library, adipose
Content: genes co-expressed with the factor in samples of this tissue

Co-expressed genes (300):
SNCA, RPL30P14, IRF2, RP11-252A24.2, GPAA1P2, TRIM58, H2AX, MLLT3, CTD-2647E9.1, HMGN2P46, TAF1A, ACTRT3, CTD-2349B8.1, CCDC200, PVRIG, H2BC7, RP11-104C4.6, AC104389.2, RBMS2P1, AC104389.1, NBPF15, RP11-349N19.2, RP11-545A16.3, CTD-3148I10.9, RP11-114M5.1,
ADIPOR1P2, RHOQP2, RPL37AP1, KLF1, HNRNPA3P3, TARDBP, RP11-162A23.5, VPS26BP1, RPL5P22, ACP4, MTCO1P53, RP11-1074O12.1, ADGRG5, GYPB, RAB11FIP2, XKR5, SYN1, CCDC83, SPATA22, RP1-179P9.3, YIPF4, KRAS, FEZF2, AC240274.1, TZMP1,
CDKN2D, PHOSPHO1, SLC2A3P1, H2BC15, SERHL2, RBBP4P2, SEPTIN7P6, S1PR4, OLA1P2, CYP4F2, DCK, UBE2L4, LCN15, ZNF512, HBG1, NKX2-2, TMT1B, MVB12B, FAM117A, MKRN1, DIPK1B, GRIA3, PCBP2P1, PTPRCAP, RPS4XP16,
HBD, ZXDA, NAF1, PMS2P4, AC006486.9, SUZ12, SNX29P2, ARHGAP42, CLVS1, GABARAPL1, MIOS, MYCN, AGAP2, WASL, RP11-275F13.3, RNF103-CHMP3, CFAP91, SLC12A5, KRT18P4, GYPE, TAF5L, FAM111A, NPHP3-ACAD11, ROCK1, SULT1C4,
ZSWIM7, TUBA3D, NLK, PTMAP5, SYT17, ZSCAN12, NCOR1P1, LRRC37A11P, RP11-1036E20.7, CHTOP, RHOF, ARVCF, PAQR4, SMOX, UBXN7, TAC4, DNAJA4, NPIPA8, MYB, TSSK1B, RP11-175P19.2, STX17, AL365273.1, AL078584.1, CTC-250P20.2,
MSH5, R3HDM2P2, SP140L, CLEC18A, SULT1A4, CYP4F23P, ARID3B, WDR26, ZC2HC1C, IZUMO1, KRT6C, MOSMO, AC093838.4, ZNF696, MFAP1, GPHN, MAX, PARG, FRMPD3, CHORDC1, FBXL9P, RP11-382A20.3, FAM76B, AURKB, UGT1A6,
CLYBL, FAM135A, FAAP24, PPP1R12A, OVOL1, MT3, DCP1A, AC097523.3, NOG, KHDRBS2, LGI2, PUS7, TUBA1A, LMOD3, H2BC6, PCBP1, PAIP2, USP28, ADAMTSL5, KRT8P33, RHD, TUBA4A, YTHDF2, PTMAP2, LRFN3,
SCN3A, ESRRAP2, SLMAP, RCOR1, ARHGEF3, RP5-1099D15.1, LYPD8, FEM1B, DHX57, PPP1R9B, PFN1P10, RP11-481L19.2, RP11-568K15.1, EEF1A1P5, DNAAF1, ZNF345, HNRNPA1L3, HNRNPA1L2, ZNF473, PGM2L1, KIAA1143, AREG, NPHP1, SNRPGP8, RP11-677N16.1,
NEK5, NEURL4, KLHL30, ENHO, ZNF830, EMG1, ZNF169, MEFV, GFER, MYOT, KRT8P46, AC243587.1, HMGN2P5, NLGN1, AC018735.1, RPS9P1, RP11-101B14.1, ATXN7L1, RP11-192H23.4, STRIP1, RAB28P5, RP3-370M22.8, SNRPCP10, PDCL, RP11-12A20.11,
TIPE1, CICP16, CREB1, XRRA1, RP11-588H23.5, MED28, ZNF726, MC1R, RP11-69A21.2, OAZ2, PLAGL2, RP11-611O2.3, RFX3, LRP4, BRD3OS, SLC31A2, AC113404.1, PPP3CA, SLC6A19, SPRY3, EIF4G2, AC104389.32, GAD1, RP1-73A14.1, HNRNPCP7,
HNRNPA3, RP11-322N21.2, RP11-219G17.6, ZNF212, PPIEL, TET3, RP11-636N17.1, FOXD3, TUBBP5, HNRNPU, RP11-495P10.10, MTCO3P12, RP11-325O24.2, PPP1R3B, WDR62, MLLT11, CEP63, RP6-191P20.3, VSTM2B, TIAM2, CUL9, PAGR1, PDXDC2P, ATG2A, AC079753.5,
ALDH7A1P3, ATP4A, WDR70, HLA-K, BLOC1S2P1, YTHDF3, BACH2, CPAP, RP11-430C1.2, TRPV5, TUBAP2, PLEKHA6, IL21, RP11-322A17.1, REP15, NXPE3, RBM8B, HLA-G, JAZF1, RNF166, GOLM2, NBPF26, NOS2, API5P2, GLB1L
